Transcription factor: ZNF230 (zinc finger protein 230)
Species: Homo sapiens
Database: ChEA3 tissue library, muscle
Content: genes co-expressed with the factor in samples of this tissue

Co-expressed genes (300):
RPGRIP1L, MITD1, TRNT1, MOSPD2, TMEM68, ZNF583, CEP57L1, ZNF829, SLC25A53, MNS1, RPL23AP7, PHAX, RPL23AP82, KIF3A, GPATCH11, INIP, ZNF616, SP140L, CFAP20DC, C9orf85, ZNF624, CHEK2, METTL6, ZNF684, DNAJC22,
BET1, DRC9, KHDC1, KRABD5, PTPN2, ZFP82, LYRM4, TVP23B, BBIP1, RSRC1, TMPRSS12, SLC35A5, DOCK8-AS1, EEF1A1P1, FAM151B, RPS27L, FBXO4, RPL10AP2, FSAF1, RNASEL, HARBI1, ZNF599, PPIL3, PRR27, RPS7P3,
TMEM138, TMOD3, SLC33A1, ZNF321P, CRYZL1, ZNF99, CFHR1, SLC38A6, CDC40, RP11-566K19.12, POLN, IFT25, ATG12, ZNG1A, DHFR2, CEP126, MACC1, KIN, EEF1A1P38, RP11-771F20.1, ANKRD55, FCRL2, DDX18, CEP19, LLPH,
TRAPPC2, PARP11, SNTN, CCDC77, SCFD1, RP1-273G13.1, C11orf65, IDNK, MAP3K13, DUSP11, ZNG1E, TAF1B, GOSR1, ZNF365, AC079834.1, CFAP36, RP11-92K2.2, RP11-64K12.1, ZNF486, UTP23, ARL6, UGGT2, HFE, RP11-253E3.1, RABEPK,
DMBT1L1, ZCCHC9, ZNF766, GTPBP10, RAB2B, RPL35P2, TMEM17, EEF1E1, ZNF85, NUCB2, LRRD1, ZNF669, WDR5B, CFAP300, CASP8, GLRA3, RPL24P2, RIOK2, CYP20A1, ASZ1, EFCAB11, RPL7AP34, RBM7, VPS4B, TYW5,
IAPP, PPIL4, CEP162, PTRH2, NANP, AQP6, SPACA9, RP11-483G21.3, RP11-77H9.1, ZNF626, LSM8, CLNK, ANKRD62, CCDC163, DCAF13, CTRC, CTB-134H23.3, GCC2, POFUT3, SCLT1, BRIX1, TSLIG1, C4orf33, RP11-889L3.1, TDRD12,
KCNJ15, NUP42, ZNF350, IRGM, IRAK1BP1, ZNF225, CEP89, TTC5, ITGB3BP, UTP6, SMIM14, MTAP, PLEKHS1, RPL23AP69, SLC36A3, SLC12A1, RPL7P27, CTD-3214H19.12, RP11-345J4.5, HRH4, TBC1D27P, RPL13AP20, TIPIN, RPL24P4, ZNF286B,
TMPRSS7, IFT56, ZNF461, ZNF677, MIER1, LCA5, ATP8B3, AP1S3, SPAG16, CFAP68, GNL2, A1BG, AC096664.1, DTWD1, RP11-290L7.5, LRTOMT, CFAP418, CCDC171, ANKRD42, ZNF665, IFT88, PPIL6, NME7, ZNF234, NPAT,
SPA17, CYP2B7P, NAPG, RP11-627K11.1, RNF222, LGSN, RPL23P2, PUS7L, TMA16, CNOT2, EIF4E, CCDC191, TMCO1, TVP23C, TRPM3, MPLKIP, CCDC170, ZNF430, ZNF284, LINC03042, IFT22, BEND2, ALG5, GTF2H1, ZNF396,
PDCD6IPP2, THUMPD2, RPS6KA6, RPS4XP13, RRN3P1, ZNF557, TMEM67, CCL28, SRFBP1, TFPI, RPLP0P2, PIWIL3, ZNF675, ZNF221, TTC16, CENPL, DCLRE1C, BPI, DERL2, ZNG1C, RMND1, EFCAB10, POTEH, CEP15, EPS15P1,
ZNF570, MDH1B, RAD51C, ZNF28, ZNF667, LY96, IQCK, IRAK4, PPIP5K2, ARL13B, ZNF426, PDCD10, ZUP1, TTC39B, RFC1, RP11-486A14.1, THUMPD1, SREK1IP1, DNTTIP2, ALG11, SLC30A4, HAUS1, MRPS17P1, FRG1, NOX5,
GUSBP5, ANAPC10, BLZF1, ARSK, WDR41, DZANK1, USP8, COQ10B, ANKRD30B, NMI, DNAJC3, ZNF226, FBXO22, CEP44, EEF1A1P3, CIMIP5, ZNF490, MYL12BP1, BNIP3P28, PSMD9, ZNF674, HAUS8, ENKUR, NAALADL2, ELOC
